# Central memory CD8+ T cell, Undefined

Organism: Homo sapiens
Source: CellMarker 2.0
Tissue: Undefined
Condition: normal

Marker genes (4):
- IL7R (interleukin 7 receptor): reported as CD127; review (PMID 33627794)
- CD44 (CD44 molecule (IN blood group)): review (PMID 33627794)
- SELL (selectin L): reported as CD62L; review (PMID 32839203, 33627794)
- CCR7 (C-C motif chemokine receptor 7): review (PMID 32839203)

Cell Ontology: CL:0000907
Papers: Area under Immunosurveillance: Dedicated Roles of Memory CD8 T-Cell Subsets. Cold Spring Harbor perspectives in biology 2020 (PMID 32839203) | Transcriptional regulatory network for the establishment of CD8 + T cell exhaustion. Experimental & molecular medicine 2021 (PMID 33627794)
